# molecular function activator activity

Organism: Bos taurus
Source: Gene Ontology annotations
Aspect: molecular function
Further genes annotated only to more specific terms: 934
Evidence codes: IEA electronic annotation

A molecular function regulator that activates or increases the activity of its target via non-covalent binding that does not result in covalent modification to the target.

Genes annotated directly: enables, IEA (9):
- APP (amyloid beta precursor protein)
- BAG6 (BAG cochaperone 6)
- CA9 (carbonic anhydrase 9)
- CAPRIN1 (cell cycle associated protein 1)
- CDKN1A (cyclin dependent kinase inhibitor 1A)
- CFLAR (CASP8 and FADD like apoptosis regulator)
- INCENP (inner centromere protein)
- ITGB6 (integrin subunit beta 6)
- NEK7 (NIMA related kinase 7)

Identifier: GO:0140677
Parent terms: is a molecular function regulator activity
Child terms with annotated genes: actin severing activator activity (1); ATPase activator activity (19); enzyme activator activity (436); signaling receptor activator activity (485); transcription regulator activator activity (8); transporter activator activity (15)
